adrenocortical carcinoma
Rattus norvegicus, Alliance of Genome Resources disease annotations

An adrenal cortex cancer that forms in the outer layer of tissue of the adrenal gland and that has material basis in abnormally proliferating cells derives from epithelial cells.

Identifier: DOID:3948
Synonyms: adrenal cortex carcinoma; adrenal cortical carcinoma; adrenal cortical carcinomas; adrenocortical carcinomas; carcinoma of the adrenal cortex
Parent terms: is a adenocarcinoma; is a adrenal cortex cancer
Evidence codes: IEA electronic annotation

Associated genes (1):
- Tp53 (tumor protein p53): implicated via orthology, IEA based on TP53 (Hsa)
